Organism: Mus musculus
Source: Alliance of Genome Resources disease annotations
Evidence codes: IEA electronic annotation

Associated genes (1):
- Ahr (aryl-hydrocarbon receptor): implicated via orthology, IEA based on AHR (Hsa)

Disease: retinitis pigmentosa 85
A retinitis pigmentosa that has material basis in homozygous or compound heterozygous mutation in AHR on chromosome 7p21.1.
Identifier: DOID:0112142
Synonyms: RP85
Parent terms: is a autosomal recessive disease; is a retinitis pigmentosa
